Organism: Homo sapiens
Source: Harmonizome dataset GeneSigDB Published Gene Signatures
Set type: PubMedID
Association: gene-PubMedID associations by PubMedID of publication reporting gene signature
Measurement: association by data aggregation

Genes (26):
- RRM1 (ribonucleotide reductase catalytic subunit M1)
- ISG20 (interferon stimulated exonuclease gene 20)
- FDXR (ferredoxin reductase)
- GDF15 (growth differentiation factor 15)
- FKBP11 (FKBP prolyl isomerase 11)
- ANP32A (acidic nuclear phosphoprotein 32 family member A)
- WBP11 (WW domain binding protein 11)
- RPS27L (ribosomal protein S27 like)
- TM4SF1 (transmembrane 4 L six family member 1)
- CCL19 (C-C motif chemokine ligand 19)
- CXCR4 (C-X-C motif chemokine receptor 4)
- FOXM1 (forkhead box M1)
- DDB2 (damage specific DNA binding protein 2)
- SYNCRIP (synaptotagmin binding cytoplasmic RNA interacting protein)
- TIMP3 (TIMP metallopeptidase inhibitor 3)
- CDKN1A (cyclin dependent kinase inhibitor 1A)
- HBA1 (hemoglobin subunit alpha 1)
- CYBA (cytochrome b-245 alpha chain)
- PPP3CA (protein phosphatase 3 catalytic subunit alpha)
- MMP9 (matrix metallopeptidase 9)
- NTN3 (netrin 3)
- CCL5 (C-C motif chemokine ligand 5)
- UBE2S (ubiquitin conjugating enzyme E2 S)
- IGFBP3 (insulin like growth factor binding protein 3)
- PLIN2 (perilipin 2)
- TPM2 (tropomyosin 2)

Gene list: 15475428-Table3
Study: PMID:15475428
Link: http://genesigdb.org/genesigdb/signaturedetail.jsp?signatureId=15475428-Table3
